Gene list: THEM4
Species: Homo sapiens
Database: Enrichr library BioPlex 2017
Set type: proteins that physically interact with the named protein or belong to its complex
Resource: http://bioplex.hms.harvard.edu/

Genes (14):
- PDSS1 (decaprenyl diphosphate synthase subunit 1)
- ALAS1 (5'-aminolevulinate synthase 1)
- GSTT2 (glutathione S-transferase theta 2 (gene/pseudogene))
- TOP3A (DNA topoisomerase III alpha)
- ENOPH1 (enolase-phosphatase 1)
- KLC2 (kinesin light chain 2)
- PRORP (protein only RNase P catalytic subunit)
- SIRT5 (sirtuin 5)
- CARD9 (caspase recruitment domain family member 9)
- FPGS (folylpolyglutamate synthase)
- GPT2 (glutamic--pyruvic transaminase 2)
- PDSS2 (decaprenyl diphosphate synthase subunit 2)
- DBT (dihydrolipoamide branched chain transacylase E2)
- CLDN18 (claudin 18)
